Organism: Pseudomonas aeruginosa PAO1
Source: Gene Ontology annotations
Aspect: biological process
Evidence codes: IEA electronic annotation

Genes annotated directly (1):
- coaC (bifunctional phosphopantothenoylcysteine decarboxylase/phosphopantothenate synthase): involved in, IEA

GO term: pantothenate catabolic process
The chemical reactions and pathways resulting in the breakdown of pantothenate, the anion of pantothenic acid. It is a B complex vitamin that is a constituent of coenzyme A and is distributed ubiquitously in foods.
Identifier: GO:0015941
Synonyms: pantothenate breakdown; pantothenate catabolism; pantothenate degradation; vitamin B5 catabolic process; vitamin B5 catabolism
Parent terms: is a pantothenate metabolic process; is a modified amino acid catabolic process; is a water-soluble vitamin catabolic process; is a monocarboxylic acid catabolic process
